Organism: Caenorhabditis elegans
Source: WormBase phenotype annotations

Genes whose perturbation gives this phenotype (12):
- arf-1 (ADP-ribosylation factor 1-like 2): (RNAi) WBPaper00025163
- atln-1 (GB1/RHD3-type G domain-containing protein): (RNAi) WBPaper00042415
- cdc-48.3 (ATPase family protein 2 homolog): (RNAi) WBPaper00025163
- cdk-1 (Cyclin-dependent kinase 1): (RNAi) WBPaper00025163
- F25H2.4 (MPN domain-containing protein): (RNAi) WBPaper00041129
- F49C12.12 (DUF1648 domain-containing protein;Ribonuclease kappa): (RNAi) WBPaper00041129
- hpo-34 (Protein kinase domain-containing protein;ZM domain-containing protein): (RNAi) WBPaper00041129
- hsp-4: (RNAi) WBPaper00025163
- hut-1 (UAA transporter): (RNAi) WBPaper00032977
- ifo-1 (Intermediate Filament Organize): (RNAi) WBPaper00041129
- lpin-1 (LNS2/PITP domain-containing protein): (RNAi) WBPaper00033438; (RNAi) WBPaper00033439; (RNAi) WBPaper00041129
- tfg-1 (Protein tfg-1): (RNAi) WBPaper00038310

Further genes annotated to more specific terms (3):
- par-3 (PDZ domain-containing protein;Partitioning defective protein 3)
- nmy-2 (Myosin-11)
- par-6 (Partitioning defective protein 6)

Phenotype: endoplasmic reticulum morphology variant
Any variation in the form, structure or composition of the endoplasmic reticulum compared to control. The endoplasmic reticulum (ER) is an irregular network of membranes, that occurs in the cytoplasm, and forms a complex meshwork of tubular channels. The ER has two forms, rough (or granular), with ribosomes adhering to the outer surface, and smooth (with no ribosomes attached).
Identifier: WBPhenotype:0001880
Parent terms: is a cell component morphology variant
Child terms with annotated genes: endoplasmic reticulum symmetry variant early emb (3)
